Set: PRRG4
Species: Homo sapiens
Database: Harmonizome dataset Pathway Commons Protein-Protein Interactions
Description: proline rich Gla (G-carboxyglutamic acid) 4 (transmembrane).  (NCBI Entrez Gene Database, 79056)
Link: http://www.ncbi.nlm.nih.gov/gene/79056
Set type: interacting protein
Association: protein-protein associations from low-throughput or high-throughput protein-protein interaction data
Measurement: association by data aggregation

Genes (8):
- AOC3 (amine oxidase copper containing 3)
- BCL10 (BCL10 immune signaling adaptor)
- HDAC1 (histone deacetylase 1)
- HLA-C (major histocompatibility complex, class I, C)
- MYC (MYC proto-oncogene, bHLH transcription factor)
- RBBP8 (RB binding protein 8, endonuclease)
- UBE2K (ubiquitin conjugating enzyme E2 K)
- VEGFA (vascular endothelial growth factor A)
